TRIM43 (Homo sapiens): relations recorded in curated interaction databases

TRIM43 interacts with ACAD10 (BioGRID) [PMID 33961781]; ACSF2 (BioGRID) [PMID 33961781]; ACSF3 (BioGRID) [PMID 33961781]; BCKDHA (BioGRID) [PMID 33961781]; BCKDK (BioGRID) [PMID 33961781]; CACYBP (IntAct) [PMID 25036637]; CDK5RAP1 (BioGRID) [PMID 33961781]; CLPP (IntAct/BioGRID) [PMID 28514442]; CLPX (IntAct/BioGRID) [PMID 28514442]; COQ8B (BioGRID) [PMID 33961781]; CPS1 (BioGRID) [PMID 33961781]; CYP24A1 (BioGRID) [PMID 33961781]; DARS2 (BioGRID) [PMID 33961781]; DHRS4 (IntAct/BioGRID) [PMID 28514442, 33961781]; EARS2 (BioGRID) [PMID 33961781]; ENOX1 (IntAct/BioGRID) [PMID 25416956, 32296183]; GRB7 (IntAct/BioGRID) [PMID 32296183]; HSPD1 (IntAct/BioGRID) [PMID 28514442, 33961781]; IVD (BioGRID) [PMID 33961781]; LARS2 (BioGRID) [PMID 33961781]; MCCC1 (BioGRID) [PMID 33961781]; MIPEP (IntAct/BioGRID) [PMID 28514442, 33961781]; MLF1 (IntAct) [PMID 25036637]; MTIF2 (IntAct/BioGRID) [PMID 28514442, 33961781]; MTO1 (BioGRID) [PMID 33961781].
TRIM43 interacts with MYOG (IntAct/BioGRID) [PMID 21988832]; NDUFA10 (BioGRID) [PMID 33961781]; NSUN4 (BioGRID) [PMID 33961781]; PCCA (BioGRID) [PMID 33961781]; PCCB (BioGRID) [PMID 33961781]; PCNT (BioGRID) [PMID 30420784]; PPOX (BioGRID) [PMID 33961781]; PRORP (BioGRID) [PMID 33961781]; RAD21 (BioGRID) [PMID 30420784]; RSAD1 (BioGRID) [PMID 33961781]; SERPINB8 (BioGRID) [PMID 33961781]; SIRT3 (IntAct/BioGRID) [PMID 28514442, 33961781]; SMC1A (BioGRID) [PMID 30420784]; SMC3 (BioGRID) [PMID 30420784]; TARS2 (BioGRID) [PMID 33961781]; TGFBR2 (IntAct) [PMID 32814053]; TMLHE (BioGRID) [PMID 33961781]; TRIM27 (IntAct/BioGRID) [PMID 22493164]; TRIM8 (IntAct/BioGRID) [PMID 22493164]; TUBG1 (BioGRID) [PMID 30420784]; UBE2D1 (IntAct/BioGRID) [PMID 19549727]; UBE2D2 (IntAct/BioGRID) [PMID 19549727]; UBE2D3 (IntAct/BioGRID) [PMID 19549727]; UBE2D4 (IntAct/BioGRID) [PMID 19549727]; UBE2G2 (IntAct/BioGRID) [PMID 19690564].
TRIM43 interacts with UBE2K (IntAct/BioGRID) [PMID 19549727, 32814053]; VWA8 (BioGRID) [PMID 33961781].